Organism: Homo sapiens
Source: Enrichr library DepMap CRISPR GeneDependency CellLines 2023
Set type: genes whose CRISPR knockout reduces the fitness of a cancer cell line
Resource: https://depmap.org/

Genes (554):
AARS2, ACACA, ACHE, ADAM11, ADAMTSL5, ADAP2, ADAT3, AGAP2, AGPAT2, ALDOC, ALG10, ALG10B, ALKBH7, AMBRA1, AMY2A, ANKHD1, ANKRD11, ANKRD17, APRT, ARF6, ARHGEF5, ARHGEF7, ARID2, ARID4B, ARPC2,
ASCC3, ASF1B, ASH2L, ATAD5, ATMIN, ATP5MG, ATP5PO, ATXN10, ATXN7L3, AURKAIP1, B3GAT3, BCAR1, BCS1L, BIRC6, BLTP2, BRAT1, BRCA1, BRD1, BRPF1, BTAF1, BTG1, C16orf86, C1D, C1QBP, C1QTNF4,
C8orf33, CABIN1, CAD, CAMLG, CARM1, CC2D1B, CCDC137, CCDC47, CCNC, CD46, CDC25A, CDCP2, CDX2, CEACAM6, CEBPB, CENPU, CENPX, CEP85, CEPT1, CERS2, CHCHD3, CHRNG, CIRSR, CIT, CITED4,
CKS2, CNOT2, CNOT7, CNOT9, COA5, COA7, COASY, COQ2, COQ5, COX10, COX11, COX18, COX4I1, COX5B, COX6B1, COX6C, COXFA4, CRAMP1, CRYGD, CS, CSDE1, CTDNEP1, CTNNA1, CTNNB1, CWC25,
CXADR, CXXC1, CYB5R4, CYC1, CYP27B1, DARS2, DAZAP1, DDN, DDX28, DHH, DHX30, DLG5, DLST, DMAC1, DMRTA2, DOCK5, DPM2, DPM3, DPP7, DPY30, E2F1, EAF1, EARS2, EEF1A1, EEF1AKMT3,
EFR3A, EGFR, EHF, EIF1AY, EIF3K, EIF3L, EIF4ENIF1, EIPR1, ELAVL1, EPN3, EPOP, ERAL1, ETNK1, EXOC2, EXOC7, EXOC8, EXT1, FAAP20, FAF2, FAM117A, FARS2, FASN, FBLIM1, FBXO11, FCGR1A,
FERMT1, FERMT3, FOSL1, FOXRED1, FUBP1, GAB2, GATAD2A, GATB, GEN1, GET1, GFM1, GJD3, GLRX5, GNB2, GPATCH1, GPS2, GRN, GZMA, H1-2, H2AC25, H2AC7, H3-4, H3C1, H3C4, H3C7,
HAP1, HARS2, HDAC5, HEATR5B, HEXIM1, HLA-C, HNF1B, HNRNPA1, HNRNPA2B1, HNRNPDL, HOXD13, HSD17B10, HSF1, HSP90AB1, HSPA13, HUS1, IBA57, ICE2, ID2, IDH3A, IDI1, IFITM2, IGF1R, IKBKG, ILK,
INHBE, INS, INTS4, IRF2BP2, IRS2, ITGAV, ITGB5, JUN, JUNB, JUND, KAT2A, KAT7, KATNB1, KCNJ9, KDM1A, KDM8, KIF14, KIFBP, KMT2D, KMT2E, KNTC1, KRAS, KRT31, KRT79, KRT8,
KRT83, KRTAP10-9, KRTAP21-1, KRTAP5-3, KRTAP9-6, LAGE3, LARP1, LARP7, LARS2, LCE1F, LCE2C, LCE3A, LCN10, LCN15, LEMD2, LGALS9, LIG3, LIMD2, LIN7C, MAEA, MAP2K7, MAP3K1, MAP3K11, MAPK1, MARK2,
MBD2, MCMBP, MEAF6, MED10, MED24, MED25, MEIOC, MEN1, MESD, METTL1, MGAT2, MICOS10, MIDN, MIP, MPDU1, MPI, MPLKIP, MPP2, MRGPRX3, MRPL12, MRPL14, MRPL16, MRPL17, MRPL18, MRPL19,
MRPL2, MRPL20, MRPL23, MRPL24, MRPL28, MRPL40, MRPL44, MRPL46, MRPL47, MRPL58, MRPL9, MRPS18B, MRPS2, MRPS26, MRPS28, MRPS35, MRPS6, MRPS7, MSL1, MTA2, MTHFD1, MTMR4, MTRFR, MUC20, MYO15A,
NAALADL1, NACA2, NACC1, NACC2, NAMPT, NCKAP1, NCOA4, NDE1, NDUFA10, NDUFA13, NDUFA2, NDUFA6, NDUFA8, NDUFAF3, NDUFAF4, NDUFAF7, NDUFB1, NDUFB4, NDUFB8, NDUFS1, NDUFS2, NDUFS7, NDUFV1, NFKBIE, NFRKB,
NFYA, NISCH, NPM1, NRDC, NSRP1, NSUN4, NUDT16L1, NUDT17, NUP188, NXT1, ODF1, ORC3, ORMDL2, P4HTM, PABIR1, PAK2, PARD3, PARD6B, PARS2, PCNX3, PCSK9, PCYT2, PDCD6, PDCL, PDCL3,
PDE12, PDK2, PDS5A, PDS5B, PDSS1, PDSS2, PDZD4, PEAR1, PER2, PEX6, PGAP6, PGM3, PHF12, PIK3R4, PITRM1, PKN2, PMVK, PNISR, POGZ, POLG, POLR2M, POLR3D, PPP2R2A, PPP6C, PRDM10,
PRKCI, PRORP, PRRC2A, PSMB11, PTBP1, PTCD1, PTK2, PTPN1, PXN, QRSL1, RAB10, RAB6A, RAB8A, RABIF, RAF1, RAPGEF1, RAPH1, RASGRP2, RBM15, RCC1L, RELA, RETREG3, REV3L, RFC1, RHOA,
RHOF, RHPN1, RILP, RLIM, RLN2, RNASEK, RNF114, RNF168, RNF40, RPIA, RPL13A, RPL15, RPL21, RPL23A, RPL35A, RPL36A, RPL6, RPL7L1, RPRD1B, RPRD2, RPS10, RPS2, RPSA, RPUSD4, RRN3,
RSAD1, RSU1, RTTN, RXRA, SACK1D, SAMD4B, SAP130, SCNM1, SCYL1, SDHA, SDHAF1, SDHAF2, SDHB, SEC23B, SEC31A, SEC62, SET, SETD2, SETDB1, SINHCAF, SLC25A10, SLC25A38, SLC25A41, SLC39A10, SLMAP,
SMG1, SMG8, SNRNP48, SNRPA, SNRPD3, SOS1, SOWAHC, SP2, SP3, SPAG9, SPRR1B, SRRM2, SSBP1, ST3GAL1, STT3A, SYNCRIP, TACC3, TADA2A, TADA2B, TADA3, TAF1D, TAF6L, TAFAZZIN, TAMALIN, TBC1D10C,
TBL1XR1, TCF7L2, TEAD1, TEAD4, TEDC1, TEDC2, TEFM, TEN1, TIMM8A, TIPARP, TIPE2, TIPRL, TKT, TLN1, TMEM11, TMEM185B, TMEM201, TMEM216, TMEM242, TNS2, TOR2A, TP53BP2, TPRKB, TRAPPC13, TRAPPC2L,
TRIP13, TRIR, TSC22D2, TTC7A, TUBB4B, TUBD1, TUBE1, TWF1, TXNRD1, UBA6, UBC, UBE2S, UBE2V1, UBE2Z, UBIAD1, UBR5, UMPS, UPF3A, UQCC3, UQCRB, UQCRQ, USE1, USP24, UVRAG, VCPIP1,
VMA21, VPS16, VPS4A, VPS52, VPS54, VWA5B2, WAC, WDR26, WDR36, WDR4, WDR70, WDR73, YAP1, YEATS2, YLPM1, ZBTB20, ZBTB38, ZBTB7A, ZC3H13, ZFP36L1, ZFP36L2, ZFR, ZNF143, ZNF217, ZNF511,
ZNF730, ZNRD2, ZRANB2, ZSWIM8

Gene set: SW 626
